# NKX2-5 (NK2 homeobox 5)

Organism: Homo sapiens
Source: ChEA3 tissue library, ovary
Content: genes co-expressed with the factor in samples of this tissue

Co-expressed genes (300):
BHLHA9, TGFBR3L, HES4, RP11-350O14.18, AMH, ADAT3, C11orf86, RP11-192H23.4, CTD-2139B15.1, IRX1P1, SLC38A9, LRRC26, SLC22A14, SNAI1P1, BHLHE23, C15orf40, EVX1, RP11-403B2.3, SAPCD2P4, PDF, LSM7, PPDPFL, RPP25, PRR23A, CYP46A4P,
PRR22, ZNRF4, RP1-215K18.4, RP11-404P21.9, PRSS57, CITED4, ZFP57, SAC3D1, SF3A2, PGM5P4, TIMM13, PCSK1N, ATP5F1D, GPX4, RP11-498M14.2, HAGHL, TENT5B, PRDM12, CCDC85B, ELK1P1, CTC-280C13.1, ABHD17A, SCAND1, RP11-690C23.4, ANTKMT,
PAXX, COMTD1, UBALD1, RP11-723C11.2, RP5-965K10.3, RP11-368M16.10, RP11-573D15.1, GRAMD4P5, PITX3, MBD3, SNRPCP18, OTP, WNT6, PKMYT1, FAM229A, MMP17, DNLZ, C1orf122, RP11-184C23.4, NPDC1, BAG1, MEX3D, OR2AI1P, TMEM89, HR,
FSTL3, RP11-616M22.9, ABHD17AP8, SYCE1L, SMIM45, MZT2B, TRIM47, RP11-366M4.19, TSR3, RP11-274B21.3, NT5C, IRGC, GAL, TLX3, PGP, CD320, GALR2, HPDL, PPP1R35, RP11-411G2.1, RP5-862K6.4, STUB1, RASIP1, TPGS1, ZNHIT2,
ENDOG, BCAR1P2, CTU1, RILP, POLR2E, AC004556.1, RP11-195F19.5, PRR35, NICOL1, DOHH, GAMT, TMEM238, UQCR11, PUSL1, RP11-347H15.6, TUSC1, FLYWCH2, RNF126, FAM174C, SIRT6, F8A3, RP11-577H5.1, RP3-426I6.2, RPUSD3, DYNC2I2,
CAMK2N2, RP4-655L22.4, PPAN, LY6K, ZCCHC13, BSG, NANOS2, CFD, BCAR1P1, AC245015.1, LAGE3, ZYX, RPS15, RP11-358N4.3, CBARP, PODXL2, ASPHD1, CHRNA9, LINC01556, DPP7, PRSS21, MICOS13, CISD3, CDKN2A, ATAD3A,
CKB, NPW, MCRIP2, DOT1L, CLPP, NFKBIL1, NDUFS6, ZMYND19, TSPO, LORICRIN, SEMA3B, RTP2, PIN1, PRTN3, TMEM114, KRTAP23-1, IL11, METRN, FOXC2, GFRA4, MTND5P34, MYDGF, RP11-348M3.2, FDX2, TMEM160,
AURKAIP1, PHLDA2, SLC39A3, RAET1G, SNRNP25, RP4-756H11.4, CDA, TPM2, ITPKA, FOXF2, CTPS1, GAS2L1, OR51A1P, MNX1, RP11-2C24.5, SAP30, GMNN, NKX2-1, LKAAEAR1, SSNA1, PNPLA2, LRFN4, AC007969.5, CDT1, MZT2A,
ADORA2B, CTD-2021A8.2, UFSP1, HAPLN2, RPS19BP1, LOC440461, NUDT8, YDJC, C11orf91, PLEKHJ1, PEX39, FSD1, TNFRSF12A, MRPL4, SMOX, TEDC2, RP1-43O17.2, MXD3, SNAPC2, PAQR4, TAF6L, AC006548.26, TOMM22P3, RP11-564C4.4, ZFPM1,
RPL29P32, MCAT, INAFM1, FAM156B, CSNK1G2, MAD2L2, HMG20B, RP11-1137G4.4, AC008694.3, CCNO, PRDM13, SLC38A5, CPLX1, NDUFA12P1, RPL23AP1, HCN2, ANKRD63, HMGA1P5, HTRA2, TEDC1, FBLN1, NAA80, UCN, PHYHIP, RP11-56P9.6,
NUDC, MYCLP1, BARHL1, DRD5P2, FUT6, RP11-104C4.2, WDR18, RAC3, OVCA2, TMUB1, ISL2, PITX1, EIF3G, SLC25A10, IFRD2, CFAP119, BBLN, AFG2B, HOXC11, MRPL12, RP11-31K23.1, TRIR, SLX1A, RP11-805L22.1, AC005559.3,
SRM, TMEM259, VARS1, B3GAT3, PCOLCE, AC254788.1, RP11-63K6.5, MACROD1, CATSPERZ, TRAIP, PRR7, LMO1, ABCD1P3, C8orf58, RASD2, RP1-228P16.1, RP11-261B23.1, RP11-434H6.2, NAA10, PDXP, IL17RC, FZD9, RPSAP23, RCCD1, RP11-12D5.4
